Organism: Saccharomyces cerevisiae S288C
Source: Gene Ontology annotations
Aspect: biological process
Evidence codes: IGI genetic interaction

Genes annotated directly (2):
- CHD1 (chromatin-remodeling ATPase CHD1): involved in, IGI with ISW1 PMID:19948887
- ISW1 (chromatin-remodeling ATPase ISW1): involved in, IGI with CHD1 PMID:19948887

GO term: regulation of transcriptional start site selection at RNA polymerase II promoter
Any process that modulates the rate, frequency or extent of a process involved in the selection of the specific location within the template strand of an RNA polymerase II promoter for hybridization of the cognate ribonucleotides and formation of first phosphodiester bond within the nascent transcript.
Identifier: GO:0001178
Synonyms: regulation of transcription start site selection at RNA polymerase II promoter
Parent terms: is a regulation of transcription, start site selection; is a regulation of transcription initiation by RNA polymerase II
Regulates: regulates transcriptional start site selection at RNA polymerase II promoter
